Organism: Rattus norvegicus
Source: Rat Genome Database disease ontology annotations
Evidence codes: ISO sequence orthology

Genes annotated directly (1):
- Sufu (SUFU negative regulator of hedgehog signaling): ISO from ClinVar PMID:25741868

Disease: ocular motor apraxia, Cogan type
An eye disease that is characterized by defective or absent horizontal voluntary eye movements, and defective or absent horizontal ocular attraction movements.
Identifier: DOID:0080849
Synonyms: Cogan's syndrome, type 2; COMA; congenital oculomotor apraxia; congenital saccade initiation failure; Ocular Motor Apraxia; Oculomotor Apraxia, Cogan Type
Parent terms: is a apraxia; is a Cogan syndrome
